microRNA set: Arsb
Species: Mus musculus
Database: miEAA, miRTarBase mature

microRNAs (2):
- mmu-miR-26a-5p
- mmu-miR-7b-5p
